Disease: 2,8-Dihydroxyadenine Urolithiasis
Species: Homo sapiens
Database: DisGeNET, all sources
UMLS: C3665382
Class: Disease or Syndrome

Score 0.3 or more (1):
- APRT (adenine phosphoribosyltransferase)

Score below 0.1, mostly text-mined (5):
GALNS HNF1B UMOD INF2 DOCK11
